ZNF776 (zinc finger protein 776)
Homo sapiens, DoRothEA, low-confidence levels D and E

Confidence scale: A (highest, curated) to E (lowest, predicted from motifs or co-expression)

Confidence E, positive mode of regulation (210):
AASDH, ZNF846, RBM41, ZNF350, KMT5B, ZNF322, ZNF607, KBTBD7, ZXDA, POLG2, ZFP30, RGS17, ZNF543, ANKRA2, PCMTD2, ZNF544, GRAMD1C, TSLIG2, SENP8, TCEANC, MED23, ERCC6, ZBTB1, MATCAP2, ZNF518A,
THUMPD1, MTX3, HARS2, HEATR6, ARID1B, ZNF501, ZNF772, GABPA, ZNF45, ZNF391, RNPC3, CASP8AP2, PUM2, RFC5, DCAF17, ZNF780B, ZNF844, C8orf44, DCP2, ANKRD49, ZNF182, MPHOSPH8, BTBD8, PTGR3, EIF2D,
ZNF627, TMEM42, THAP6, ATXN7L3B, ZNF230, C12orf76, MSL2, COX11, PIK3C3, ZNF586, ZNF587, DIDO1, ZFP3, ZNF382, JRK, SCYL3, ZNF737, FPGT, SLC25A25, ZNF626, ZNF17, MAP3K1, PURB, KLHL28, SLC35E2B,
WDR5B, ZBTB14, TMEM260, AGO4, ZNF616, BBS10, ZFP62, ZNF551, ZNF33B, MCM9, ZNF383, ZNF417, NCOA2, ZNF671, PTCD2, RNASEL, ZNF175, SUPT20H, MRS2, TRIM23, OSGEPL1, C9orf85, ZNF605, ZNF790, ZNF264,
CNNM3, ZNF429, MTERF1, ICE2, TCEANC2, C15orf40, ZNF836, ZNF302, ZKSCAN4, EPM2AIP1, ZBED11, ZNF763, ZNF623, SNRNP48, TRMT10B, SLC25A40, ZNF415, KLHL9, ZNF211, PAXIP1, ZFP14, SCAI, TOGARAM1, SAMD12, HAUS3,
ZNF418, ATF7IP, ZNF134, ZNF28, ORC4, ZNF665, ZNF814, ZNF572, SNAPC3, ZBTB26, APPL2, ZNF681, ZNF549, AP5M1, ZNF816, ZNF91, RESF1, ZNF234, CDC23, JKAMP, ZNF599, TMPO, ARL6IP6, ZNF528, ERI2,
VPS41, KRABD5, ALG10B, ZNF594, ZNF260, ADNP, ZNF610, ZNF112, PIGC, ASB7, LRRC37B, ZNF606, GPALPP1, PRIMPOL, RPAP2, ZNF567, THAP9, ETFBKMT, SPIN3, RANBP6, RWDD3, ING4, ZNF229, C18orf32, EPC1,
MBLAC2, ZNF585A, VPS50, USF3, ZNF253, ZNF181, SOS1, COA5, GTPBP10, ZNF550, ACVR2B, TAF7, ZNF180, ZNF711, ZNF585B, TCAIM, HELZ, ZNF780A, ZNF419, IFT80, SMARCAD1, ZNF14, ZNF132, ZC3H11A, CNEP1R1,
ZBED8L, ZBTB34, ZNF510, ZNF225, ZNF701, ZSCAN30, ZNF658, ZNF619, SOCS6, ZNF226
